Organism: Mus musculus
Source: MSigDB 2026.2.Mm, GO biological process

Members (9):
Il1r1, Nrp1, Il1b, Hip1, Hip1r, F7, Src, F3, Npr2

Set: GOBP_POSITIVE_REGULATION_OF_PLATELET_DERIVED_GROWTH_FACTOR_RECEPTOR_SIGNALING_PATHWAY
positive regulation of platelet-derived growth factor receptor signaling pathway
Exact source: GO:0010641
